Phenotype: resistance to chemicals: increased (2-deoxy-D-glucose)
Species: Saccharomyces cerevisiae S288C
Database: Saccharomyces Genome Database phenotype annotations
Parent terms: is a resistance to chemicals: increased

Genes whose perturbation gives this phenotype (28):
- VPS64 (Vps64p): null, classical genetics PMID:19004802
- ROX3 (Rox3p): null, classical genetics PMID:19004802
- SNF4 (AMP-activated serine/threonine-protein kinase regulatory subunit SNF4): reduction of function, classical genetics, selective SC solid medium containing 2% sucrose, 2-deoxygluc PMID:18474591
- PAC2 (Pac2p): null, classical genetics PMID:19004802
- VID24 (glucose-induced degradation complex subunit VID24): null, classical genetics PMID:27073846
- TPS2 (trehalose-phosphatase TPS2): null, classical genetics PMID:19004802
- RIM20 (Rim20p): null, classical genetics PMID:19004802
- ROD1 (Rod1p): null, classical genetics PMID:19004802; null, classical genetics PMID:35951639
- RMD5 (ubiquitin-protein ligase RMD5): null, classical genetics PMID:27073846
- PCL8 (Pcl8p): null, classical genetics PMID:19004802
- LSM6 (U4/U6-U5 snRNP complex subunit LSM6): null, classical genetics PMID:19004802; null, classical genetics PMID:25116136
- DGR1 (Dgr1p): null, classical genetics PMID:19004802
- ZWF1 (glucose-6-phosphate dehydrogenase): null, classical genetics PMID:19004802
- DGR2 (Dgr2p): null, classical genetics PMID:19004802
- NOP16 (Nop16p): null, classical genetics PMID:19004802
- GID8 (glucose-induced degradation complex subunit GID8): null, classical genetics PMID:27073846
- GLC7 (type 1 serine/threonine-protein phosphatase catalytic subunit GLC7): null, classical genetics, glucose (2.0%) PMID:32673313
- HXK2 (hexokinase 2): null, classical genetics PMID:19004802; null, classical genetics, resistance observed during growth on glucose or sucrose carbon sources PMID:25116136; null, classical genetics PMID:31481524; 4 more
- CDA1 (chitin deacetylase CDA1): null, classical genetics PMID:19004802
- EDC2 (Edc2p): null, classical genetics PMID:19004802
- MSH6 (mismatch repair ATPase MSH6): null, classical genetics PMID:19004802
- TUP1 (chromatin-silencing transcriptional regulator TUP1): null, classical genetics, resistance observed during growth on sucrose carbon source PMID:25116136
- SNF1 (AMP-activated serine/threonine-protein kinase catalytic subunit SNF1): gain of function, classical genetics PMID:25116136; activation, classical genetics, glucose (2.0%) PMID:32673313
- REG1 (protein phosphatase regulator REG1): null, classical genetics PMID:19004802; null, classical genetics, resistance observed during growth on glucose or sucrose carbon sources PMID:25116136; null, classical genetics PMID:31481524; 2 more
- DHH1 (DExD/H-box ATP-dependent RNA helicase DHH1): null, classical genetics PMID:19004802; null, classical genetics PMID:25116136
- ILM1 (Ilm1p): null, classical genetics PMID:19004802
- GRR1 (SCF ubiquitin ligase complex subunit GRR1): null, classical genetics, resistance observed during growth on sucrose carbon source PMID:25116136
- UFD4 (putative ubiquitin-protein ligase UFD4): null, classical genetics PMID:19004802
